Organism: Candida albicans SC5314
Source: Gene Ontology annotations
Aspect: molecular function
Evidence codes: IDA direct assay

Genes annotated directly (1):
- CDR1 (ATP-binding cassette multidrug transporter): enables, IDA PMID:28559186

GO term: estradiol binding
Binding to estradiol.
Identifier: GO:1903924
Parent terms: is a steroid binding
